decreased mesangial cell number
Mus musculus, Mouse Genome Informatics, Mammalian Phenotype annotations of single-gene genotypes

decreased number of the phagocytic cells in the capillary tuft of the renal glomerulus, interposed between endothelial cells and the basement membrane in the central or stalk region of the tuft

Identifier: MP:0011428
Synonyms: decreased deep cell number; decreased intercapillary cell number; decreased intraglomerular mesangial cell number; decreased mesangial cellularity; mesangial hypocellularity; reduced mesangial cell number
Parent terms: is a abnormal mesangial cell morphology
Child terms with annotated genes: absent mesangial cell (3)

Genes whose perturbation gives this phenotype (3):
- Gpr4 (G protein-coupled receptor 4): Gpr4<tm1Witt>/Gpr4<tm1Witt> PMID:17145776
- Pdgfb (platelet derived growth factor subunit B): Pdgfb<tm1Cbet>/Pdgfb<tm1Cbet> PMID:7958863; Pdgfb<tm3.1Cbet>/Pdgfb<tm3.1Cbet> PMID:12897053
- Arhgdia (Rho GDP dissociation inhibitor alpha): Arhgdia<tm1Ytk>/Arhgdia<tm1Ytk> PMID:10498891

Further genes annotated to more specific terms (2):
- Notch2 (notch 2)
- Pdgfrb (platelet derived growth factor receptor, beta polypeptide)
